Organism: Rattus norvegicus
Source: Reactome, Enrichment Map gene sets
Note: members projected from human orthologs

Genes (21):
Apex1, Fen1, Lig1, Pcna, Polb, Pold1, Pold2, Pold3, Pold4, Pole, Pole2, Pole3, Pole4, Rfc1, Rfc2, Rfc3, Rfc4, Rfc5, Rpa1, Rpa2, Rpa3

Pathway: PCNA-Dependent Long Patch Base Excision Repair
Identifier: R-RNO-5651801.1
